Organism: Drosophila melanogaster
Source: FlyBase phenotype annotations (phenotypic class, or the anatomical structure affected)

Genes whose perturbation gives this phenotype (2):
- pnt (pointed): pnt<3D2-026> PMID:9362458
- oc (ocelliless): oc<9> PMID:9362458

Further genes annotated to more specific terms (7):
- hkb (huckebein)
- mam (mastermind)
- Abd-B
- numb (numb)
- N (Notch)
- Ubx (Ultrabithorax)
- abd-A

Phenotype: abdominal neuromere
Any neuromere (FBbt:00005140) that is part of some abdominal segment (FBbt:00000021).
Identifier: FBbt:00004097
Parent terms: is a neuromere; part of abdominal segment; part of ventral nerve cord
Child terms with annotated genes: larval abdominal neuromere (8)
